Phenotype: endoplasmic reticulum unfolded protein response
Species: Danio rerio
Database: ZFIN single-gene phenotypes, by affected structure or process
Description: The series of molecular signals generated as a consequence of the presence of unfolded proteins in the endoplasmic reticulum (ER) or other ER-related stress; results in changes in the regulation of transcription and translation.
Identifier: GO:0030968
Synonyms: ER unfolded protein response; erUPR
Parent terms: is a response to endoplasmic reticulum stress; is a intracellular signal transduction; part of cellular response to unfolded protein
Child terms with annotated genes: PERK-mediated unfolded protein response (1)
Aspect: biological process

Genes whose perturbation gives this phenotype (9):
- atf6 (activating transcription factor 6): (process quality) gz15Tg + MO1-atf6 ZDB-PUB-110519-27
- tars1 (threonyl-tRNA synthetase 1): (increased occurrence) tars1<y58/y58> ZDB-PUB-160130-9
- fktn (fukutin): (increased process quality) WT + MO1-fktn ZDB-PUB-110221-8
- iars1 (isoleucyl-tRNA synthetase 1): (increased occurrence) iars1<y68/y68> ZDB-PUB-160130-9
- fkrp (fukutin related protein): (increased process quality) WT + MO4-fkrp ZDB-PUB-110221-8; (increased occurrence) AB + MO3-fkrp ZDB-PUB-190809-1
- scfd1 (sec1 family domain containing 1): (increased occurrence) scfd1<nju201Gt/nju201Gt> ZDB-PUB-161117-1
- ybx1 (Y box binding protein 1): (increased occurrence) ybx1<tsu3d5i/+> (TU) ZDB-PUB-180824-2
- sec13 (SEC13 homolog, nuclear pore and COPII coat complex component): (increased occurrence) sec13<sq198/sq198> (AB) ZDB-PUB-120529-7
- sec63 (SEC63 homolog, protein translocation regulator): (increased process quality) sec63<st67/st67> ZDB-PUB-120807-44
